Streptomyces wedmorensis: curated Gene Ontology annotations
Source: UniProt-GOA
Evidence codes: EXP inferred from experiment; IDA direct assay

ferrous iron binding (molecular function, GO:0008198)
- hppE ((S)-2-hydroxypropylphosphonic acid epoxidase): enables, IDA PMID:16015285

oxidoreductase activity, acting on paired donors, with oxidation of a pair of donors resulting in the reduction of molecular oxygen to two molecules of water (molecular function, GO:0016717)
- hppE: enables, IDA PMID:16015285

phosphoenolpyruvate mutase activity (molecular function, GO:0050188)
- fom1 (Fosfomycin biosynthesis bifunctional protein Fom1): enables, EXP PMID:28727444

L-phosphinothricin biosynthetic process (biological process, GO:1901766)
- hppE: involved in, IDA PMID:16015285

protein homotetramerization (biological process, GO:0051289)
- hppE: involved in, IDA PMID:16015285
